Organism: Homo sapiens
Source: miEAA, HMDD precursor

microRNAs (3):
hsa-mir-210 hsa-mir-30a hsa-mir-30d

microRNA set: Malignant Peripheral Nerve Sheath Tumor
